# Fetal ascites

Organism: Homo sapiens
Source: Human Phenotype Ontology gene annotations

Accumulation of fluid in the peritoneal cavity during the fetal period.

Genes with this phenotype in their diseases (11):
- EIF5A (eukaryotic translation initiation factor 5A): Faundes-Banka syndrome (OMIM:619376, 1/7)
- FBXO22 (F-box protein 22): Tayoun-Maawali syndrome (OMIM:621184, 1/16)
- GNB2 (G protein subunit beta 2): neurodevelopmental disorder with hypotonia and dysmorphic facies (OMIM:619503, 1/12)
- HSD17B4 (hydroxysteroid 17-beta dehydrogenase 4): d-bifunctional protein deficiency (OMIM:261515)
- MDFIC (MyoD family inhibitor domain containing): lymphatic malformation 12 (OMIM:620014, 5/5)
- NEXN (nexilin F-actin binding protein): autosomal recessive dilated cardiomyopathy 2M (OMIM:621261, 2/2)
- NPC1 (NPC intracellular cholesterol transporter 1): Niemann-Pick disease, type C1 (OMIM:257220)
- NPC2 (NPC intracellular cholesterol transporter 2): Niemann-Pick disease, type C2 (OMIM:607625, 1/8)
- PTH1R (parathyroid hormone 1 receptor): chondrodysplasia Blomstrand type (OMIM:215045, 2/2)
- RHD (Rh blood group D antigen): Rh isoimmunization (OMIM:619462)
- THOC2 (THO complex subunit 2): arthrogryposis multiplex congenita-7, X-linked (OMIM:301127, 1/2)

Identifier: HP:0001791
Synonyms: Foetal ascites
Parent terms: is a Ascites; is a Abnormal fetal gastrointestinal system morphology
